# MSX2

Organism: Homo sapiens
Source: Harmonizome dataset JASPAR Predicted Human Transcription Factor Targets 2025
Set type: transcription factor
Association: target gene-transcription factor associations predicted using known transcription factor binding site motifs
Measurement: association by computational motif search

msh homeobox 2. This gene encodes a member of the muscle segment homeobox gene family. The encoded protein is a transcriptional repressor whose normal activity may establish a balance between survival and apoptosis of neural crest-derived cells required for proper craniofacial morphogenesis. The encoded protein may also have a role in promoting cell growth under certain conditions and may be an important target for the RAS signaling pathways. Mutations in this gene are associated with parietal foramina 1 and craniosynostosis type 2. [provided by RefSeq, Jul 2008] (NCBI Entrez Gene Database, 4488)

Genes (2500):
AKAP17A, H4C15, H3C7, CST8, OPN1MW3, MSR1, PRR23D2, SLC38A1, OR8H2, DLC1, ZRANB1, GYPE, TUSC3, PP2D1, ITGA10, TAAR8, CD163, GPR21, CD200R1, YY2, EVI5, MMP12, OR9K2, SLC13A1, POSTN,
OR4K17, ABCA10, OR6C6, PCDHGA9, OMD, OR4C6, SLC5A12, BUB1B-PAK6, FCRLB, HTR3E, CLRN3, CREB5, PCDHB14, OR8G1, OR8H3, TMEM212, PFDN4, PSMA7, ZFAND2B, CFI, TMPRSS11B, API5, DUSP28, OR2L5, GMNC,
OR52N4, PRPSAP2, OR5D16, TRIM49D2, OR2G6, CTR9, TSPAN19, LRRIQ1, FABP9, LURAP1L, OR5T3, FABP2, OR8U1, MEF2C, IBSP, KLB, PTPRQ, LRRC37A3, UBE2E3, SNX2, ARTN, CCDC172, ZNF620, RGS18, ZNF619,
ASMT, NLRP4, SPMIP7, IGSF5, OR4K14, ZNF117, ERV3-1, SLC25A46, UBA3, COPS2, FASLG, RGS1, IFNE, TAX1BP1, KIAA0408, ADH7, EIF4EBP2, DOT1L, EPYC, WFDC11, PCDHA6, AFF1, HEPACAM2, GNAO1, CRB1,
OR6C3, DCAF8L2, OR4S2, ZC3HAV1, KIF2B, RBM33-DT, PDE8B, PDK4, AICDA, ETFRF1, SUCNR1, DYDC2, SPTA1, OR4K2, CYLC2, GPRC6A, OR2M3, IQCJ, PLN, OR8J3, GPHRA, TRIP4, PCLAF, MRPL48, DDI2,
HEPH, IL5, PTHLH, OR5D18, TMEM209, RNLS, TMED7-TICAM2, VWA2, OR5AL1, RNASE9, DNM3, OR7C2, CLDN12, OR4L1, ASB4, OR5L2, ASB14, SMARCAD1, SLCO1B3, ODAM, PRR27, CSN1S1, DEFB112, OR2L2, KLRC2,
PCYOX1, MARCHF2, FUT5, TM4SF20, H2BC4, TRIM48, TMEM17, OR4Q3, SPATA7, PCDHA3, AKR1C1, OR2A25, KLRF1, TENT2, AGFG2, TMPRSS11F, ICE1, OR52A1, CYP7A1, OR4N2, TSPAN6, SPATA9, LRRC69, LRRC70, ENTHD1,
TRAFD1, GPR141, OR5K3, KLHL41, OR10AG1, OR2L13, TAS2R10, CUBN, PITRM1, FAABTP, ASB11, COBLL1, SOSTDC1, PSKH2, S1PR1, IL9, TFEC, PLCL2, WDR41, SCN3A, TMEM156, PM20D1, CRYGS, HTR3B, OR5M3,
STRIT1, TECTB, NDEL1, CPA5, FNDC7, HECA, TRIM64, FGF12, DNAI7, SUPT20HL1, PXDNL, CTSV, ZNF417, OR5AS1, DTD1, RBM14-RBM4, COL14A1, IGSF6, OR2L3, GLRX2, FUNDC2, ADAM20, XPOT, DSCAM, PMEL,
IMMP1L, PM20D2, RRH, GLMN, SLCO1B1, OR4K5, PGC, OR13G1, RFPL4AL1, RFPL4A, PMF1-BGLAP, NIPSNAP3A, LIPI, GOLGA8N, SPRYD4, ETNK1, OR10K1, FIBIN, RAP1B, DTNA, NECTIN3, SLC18A1, CCDC7, KRTAP21-2, OR2T12,
OR13A1, PIK3C2G, OR10G4, DEFB105A, DYNC2H1, CEPT1, TMPRSS11A, SNX24, ABCA9, CYLC1, DMAC1, SCHIP1, ZNF784, SPATA6L, MYRFL, OR1L4, PCDHGA10, ROS1, PCDHA11, SCYL2, MIPEP, GSTA5, SULT1E1, GFRA1, CAPN7,
FYCO1, PRDM9, TMEM39B, GNAT3, OR6F1, EBAG9, CCNB1IP1, OR5P3, SNCAIP, RIC8B, HSFY1, ZBTB33, CWC27, CMC2, OR10G8, OR4Q2, SPDYE8, GALNTL6, LHX8, COL28A1, CDC42SE2, CXCL8, RXFP2, PCDHB12, MLPH,
MALRD1, NOX3, DCBLD1, CSNK2A2IP, TRAK2, SHOC2, DGKB, ARHGEF18, EPC1, DACT1, GYPB, MOCS2, PRAMEF26, NYAP2, TLR1, TLR6, MRPS30, CTLA4, OR4C11, SCML4, TARP, IDS, BPNT1, OR5T2, HYAL4,
GNL3, ELMOD1, CHGA, OR1Q1, DDX60L, ZNF681, COL5A2, TOX4, STX19, DLGAP5, EHHADH, AGXT, ANKUB1, ZBBX, OCLN, CATSPERB, UBN2, SRI, SLC15A5, ZMPSTE24, CTAGE8, LRRC19, UGT3A1, AGR3, HTR4,
ANGPTL3, OR5AR1, OR10A3, KRTAP22-2, CSGALNACT2, RSPH4A, SELENOI, IL36RN, VLDLR, NAPG, PSMC2, ABCB1, CCDC152, GMNN, GABRA1, KRT24, DTHD1, OR10K2, ZNF596, OR10Z1, CEP290, PTPRC, SOCS4, SPRR2E, YAP1,
RTL8C, SLCO1B3-SLCO1B7, SCPPPQ1, SBDS, MANEA, DIRAS3, OR6C65, NXPE1, ANXA10, ZNF728, DEFB126, SLC16A7, OR2A14, IQCF1, CPA4, CCR8, CPAMD8, PRKG2, ALG13, CEACAM21, ARHGEF26, CXXC4, MYH15, ZNF585A, TRPC1,
ACY1, PCDHGA7, HESX1, DEFB114, OR5I1, CENPF, GYS2, OR8I2, EYS, CCNG1, LEKR1, MYPN, SPRY1, DEFB119, NME9, CPNE2, TRAPPC3L, WDR76, MFAP1, RRAGB, ELP4, KLHL15, PTPN22, POLR3B, CYSLTR1,
DAPK1, APOH, PLGLB1, SLITRK6, TUBD1, ANKRD30B, LCOR, OR1A2, PPP1R9B, KLRK1, TMPRSS11E, ITFG1, LACTB2, ANO5, RADX, H2AC11, SLC35F4, XIRP2, EBLN2, OR2T10, OR8H1, OR51F1, CD83, ADAM28, SPINT4,
FAM110A, PPARG, OR4N5, OR8D1, CCR2, OR6C68, MGAT4C, OR56B2, OR52J3, FKTN, ASB15, ATXN7L3B, OR4C45, DLX1, IL15, TRPM8, GPA33, GRIA1, DUXB, GJA8, SLC9A4, NPVF, FMO4, DEFB130A, FAM240A,
SSU72L6, LRRN3, GJE1, MSRB3, CR2, CNTNAP2, CD200R1L, CRYAB, VPS72, L3MBTL1, PCDHA10, ZNF536, SAMSN1, OTP, PLCL1, PROSER2, OR56B4, ABCA6, TCEAL4, NUDT15, SPINK6, FFAR2, ZNF280A, VN1R1, ZPBP,
GPC6, EFCAB5, SPIRE2, MORC1, FAM47B, PAFAH1B1, MSANTD3-TMEFF1, SPNS1, PNKD, OR5K4, BBS12, AMY2B, GLIPR1L1, VDAC3, YJU2B, EPB41L1, OR6C74, OR6C76, ZNG1B, BRIP1, DNAJC12, EVI2B, EMB, TSLIG3B, COPS3,
MAB21L2, GABRG1, OR8K1, SUCO, CENPW, DPYD, CORT, CABLES1, OR11H7, ALG10B, OPN3, ZNF444, FAM240B, OR4M2B, OR2M2, ABCB5, RNF125, PCDHGB7, CLCA4, BCAS4, CLEC2D, DSPP, OR4P4, OR10A7, TNKS,
CFHR3, PCDHB15, NUBP2, OOSP1, OSTN, IGSF23, SMIM30, OR5T1, MANBAL, A1CF, SLC26A3, CEP128, BMX, CARD8, KCTD4, B3GNT5, GLRA2, CTNNB1, CSTL1, FPR1, B3GLCT, OPRPN, CPHXL, TRIM51, DPH2,
NACA, GAR1, TRIM24, SULT1C4, CSTF3, NLRP11, PRAMEF6, SPINK13, OR1L8, GPR52, SACK1B, SERTAD4, UTP20, LRIT3, ARHGEF33, VN1R5, PCNX4, ZNF595, TEKT3, PCDHGA5, OR5D14, KRTAP19-8, ACBD7, ELMOD2, TSHR,
CASP8, CARD18, AGTR2, LIX1, AP1AR, EIF2S3B, ARL14EP, CLVS2, PCDHA9, AASDHPPT, OR4F15, OR5J2, MARS2, ANTXR2, PSKH1, CLDN34, OR4C16, NTMT2, PNLIP, TTC12, SNX31, TARS2, NSUN7, ZNF486, SENP8,
SCG2, ZNF90, RNF212B, SPTAN1, IGIP, CDRT4, MROH9, RASGRP3, SLC22A9, SLC23A1, OAS1, COG3, COPS5, MSANTD3, TVP23C-CDRT4, INVS, MAGOHB, KCTD6, NUDT19, CYTIP, ZCCHC8, OR6N1, TDRKH, CHURC1-FNTB, RTTN,
HLA-DQB2, ZNF519, SALL4, RASSF6, OR8S1, TBL1X, MTR, NKAPD1, KRTAP2-2, PSMB1, HFE, DCN, PAGE5, EED, PFKM, RBMXL2, OR9Q2, ZNF670, ZFP69, ZNF292, SAYSD1, THEMIS, RNF133, CMTR1, TM4SF4,
UGT1A5, FCGR1A, BCAP29, OR2J1, BAZ1A, MRPL58, TRIM51G, SRD5A3, LGALS9C, INSL5, PAG1, ANKRD44, SLC16A9, CD1E, DYRK1A, LRRTM3, RB1CC1, IL38, SLC2A2, C6orf89, OR6Y1, ZMAT4, FAM47E-STBD1, TMEM225B, IGBP1,
KRTAP19-4, ATP6V0A4, BPIFA1, KCNJ13, RERGL, MAVS, SETD1B, KRTAP4-4, SLC22A7, ITIH2, TAS2R13, TRPC6, OR10C1, DDIAS, OR5M1, TCP11X2, OR8B12, NBPF4, CHRFAM7A, SZT2, PPIP5K2, MED8, HIGD1B, ZNF518A, OR2B2,
GIN1, TLR8, PCBP2, MAGEB17, PPP1R36, CXCL13, FKBP14, ACSS3, HLA-DMB, TRIM6-TRIM34, DEFB107B, CERKL, HDAC1, OR1B1, BPIFC, MACC1, CDC73, ERMP1, HMSD, DMAP1, SNRPN, OR5H6, IDO2, GZMH, OPN5,
AP5M1, TMEM126A, MYH1, MYH4, EIF4H, BRD3OS, SUGCT, FAM204A, DCD, NFATC4, PCDHGA3, ERMN, DEFB110, AGBL5, GRWD1, HTN3, STRADB, RNASEL, NUDCD1, ZNF664, TMEM176B, COL4A6, COL4A5, TAS2R9, CACNG8,
OR4F17, RIPOR1, SORBS3, SLC25A38, ZIM3, PDHX, PRKDC, OXSM, ZNF789, CCDC54, TYRO3, SEC11C, UFM1, ZNF212, FUT9, ZNF737, SLC38A11, PCDHGA12, CNDP2, TDO2, OR2B11, THSD1, SGK3, PBOV1, HNRNPA1L2,
FETUB, OR6M1, OSBPL9, OR5K2, PDCD2L, ENAM, RBBP6, COL4A2, IL12RB2, CCDC81, OR6C2, SLAMF7, SLC11A2, CTNNBL1, TNPO1, CFC1, GCG, PROC, VDAC2, ANO3, PKD2L2, TMLHE, MYH8, A4GNT, YPEL2,
C3AR1, HAO1, PHF24, FLACC1, WASH8P, SIDT1, DMRTB1, CTSS, RPTN, SMIM19, RIPPLY2, DCTN6, VWA8, MAT2B, TCEANC, ALAS2, APPL1, PUS3, AGPAT4, CEP41, RNASE3, RNASE2, SNTG1, TMC1, CRY2,
ARSF, DRAM2, PCDHB3, TIPARP, MEP1A, SLC22A10, OR4N4, PRRG4, OR4F6, PRKCH, ZCCHC13, UTS2, OR52E1, SLC48A1, USP43, TMPRSS3, OR2T8, GORAB, SLF1, OR4N4C, STS, SEC23B, IL31RA, MRPL9, DEPTOR,
KIFAP3, ITGAV, STARD3NL, OR14J1, NDNF, MPV17L, TRIM22, FRMPD4, VANGL2, GOLGA1, PEX7, CLEC17A, TRPA1, GOLGA8T, GOLGA8H, GOLGA8J, MS4A1, OR5L1, NDUFA8, NBPF19, CDKL4, AGAP4, RNF128, DDHD2, ANKFN1,
NXNL2, LMNB1, CLPSL2, APOL3, LRRC31, ZFP30, KRTAP4-2, HFM1, FAM110B, CRIPT, RGPD1, OR2J3, TMEM191B, TGIF2LX, PTX3, MAGEB16, PPP3R1, SUCLA2, GRXCR1, SPDYE18, CLDN10, IARS1, PYDC5, VEGFD, GPR149,
PLA1A, CUZD1, PCDHGA6, HSD17B3, TFAM, BNIP3L, WFDC13, ZNF766, NMS, RASSF8, ZNF43, NPM1, USP20, CUL4B, MIER3, GTF2IRD2B, PLAUR, MECP2, CCDC18, TRIM60, RSPH14, GDF5, OTOR, KDM1A, SPATA18,
EPHA3, FGB, ABHD5, LPL, ZNF614, BAAT, PIBF1, ZNF14, FAM153A, RUNX2, ST3GAL6, DNAL1, EDARADD, TIA1, FDXACB1, NTS, GASK1B, TEX46, F13B, TUBAL3, CFAP91, FCER1A, MGA, RRM2, SMR3A,
KRT222, SPATA31E1, THADA, PALMD, MPZL3, ACSM4, FLG2, BCAS2, IL34, EI24, CD101, SMTN, OTOL1, SGCG, FAM216A, MRO, MAGED2, SERF1A, SERF1B, GIMAP2, HECTD2, ADAD1, ASPN, FOLR2, OR4K1,
BLK, GLYAT, TPBG, CD163L1, FGL1, TRIM13, TRPS1, KLRC1, CCDC116, FIGN, ATP12A, SIN3A, CXCL11, DMXL1, CASP10, NPIPB11, PBRM1, OR2D3, POU2F1, TOR1AIP1, VSIG2, MRNIP, ASDURF, DEFB130B, SPATA13,
ILDR2, TDRD15, ATP6V0A1, ZNF677, MAEL, SLITRK1, THEM4, IFNG, CTIF, FBN2, GTPBP1, ARHGAP11B, PDE7B, SLC35G1, FAM24A, CFHR4, CLEC3B, BEST3, MS4A3, PAPOLG, HRNR, H4C7, GSTA1, GSTA2, PAMR1,
MC2R, LDHD, GRAMD2B, CFH, FBXO16, CDADC1, HLA-A, HMBS, FANCG, PLEKHF2, TRAPPC8, EPGN, IL13, ATAD1, RNASE12, SLC7A9, PRAMEF11, CTAGE15, ZNF546, ZBTB35, KCNK2, PCED1B, MRPL47, SLC40A1, CLK4,
MGST1, DEFB113, TSACC, PIN4, LIMK1, SCAP, CHD7, MPZ, OR51L1, CA13, HAUS6, FANCD2, XKR9, LMO7, PPP1R10, NCF1, PCDHB4, OR4K15, ADAM32, OR52H1, UPK3B, LDHA, GJA9, FAR1, OR11A1,
TEK, ZNF687, ARL14EPL, HTR3A, IMPG2, ZNF608, GPR32, DPY19L4, HAO2, NBDY, MRE11, GARS1, PHOX2B, ZNF112, PDK2, GOLGA8B, OR2T33, WIF1, KDM2B, PCDHGA1, IL20RB, CMC4, FAM174B, TAF2, KMO,
GEMIN2, KCTD3, TNMD, ZNF93, EYA4, PCDHGA11, SDC2, JCHAIN, CCDC38, TNIP3, GABRA2, MEF2B, DET1, IL17RD, CRISP3, TNFSF15, YOD1, PPARD, RFK, BTN3A2, OR6C70, LDHB, MICAL1, ACOT1, PCDHA4,
CCR6, OR51B2, SP140, UBLCP1, SLC9A9, SEMA3A, OR2L8, RFXANK, CCDC66, TRIM39, GBP2, CEP162, CD2AP, SLC7A13, MTRES1, PLAAT2, BORCS8-MEF2B, VPS13A, IQCJ-SCHIP1, INPP4A, SERPINI2, OR4K13, UGT2B10, NOX1, TRDMT1,
SMC4, MYL1, GLIS3, VPS26A, OR13C5, NME4, ANKEF1, LRRD1, MYH10, BICRAL, SLC25A31, OR4D1, POC5, OR2K2, MKRN2OS, EXOSC10, CDPF1, NUP155, FUZ, GLT6D1, RPP14, ZNF66, KCNH7, LYZL1, PIAS2,
LPA, TPH2, PBDC1, PPP1R7, TSFM, MOGAT1, PPP2R3B, TMEM71, RPUSD3, SPRR1A, MITD1, OR2W3, VAMP7, FABP4, HADHB, RUNDC3B, SERPINE3, SLC35G6, RPL11, MYH14, MRPL30, RDH8, COL3A1, RBL2, PRRC2A,
ST6GALNAC5, FZR1, HTD2, PALS2, GALNTL5, NEIL1, LRRC17, SLCO1A2, PKIG, ARG2, RAD51B, AS3MT, OR51F2, HLA-E, PLA2G1B, PRDX1, MMRN1, ZC2HC1B, SCIN, BFSP1, CRYGA, PLK4, MYCT1, OR5K1, CTHRC1,
SPINK5, OR5B12, NELL2, KLRC3, SWT1, SACS, AKR1E2, CFTR, DSTN, ZMYM4, ZNF221, DNAAF4, CCDC200, OOSP4B, LRTM3, TPD52L3, C8A, TRMU, SMR3B, S100Z, RNF220, RFC3, OR51Q1, ATP6V0D2, ZNF821,
SLCO1C1, AP3S2, NPL, CPSF4, RPL14, BRSK1, SELENOP, RTL9, PLPPR2, FERRY3, FGG, NXF3, ANK2, OR2B3, OR6N2, CDH19, CT83, CADPS2, TSPAN13, IFI35, ZNF674, BDNF, WASF2, PRPS1L1, GLIPR1L2,
FTCDNL1, FOXN3, LSM6, DBR1, POLN, APBB2, JAK2, GLRX5, PIH1D2, EFCAB3, ZNF708, FBXO38, PRSS56, SLC24A4, GEMIN8, OR10G3, ZFP37, RAVER2, PLXNA4, OVCH2, CHD1L, HAUS3, CA1, HSD3B2, PCDHB6,
CD40LG, HINT3, RBBP5, MTMR9, SYK, SEMA4B, SEPTIN14, RARS1, WDCP, ITPRID1, GSDMB, INSL4, AZIN1, RMND1, PHF3, ZC3HC1, CDY1, SMAD5, CAV1, UGT3A2, SMNDC1, EXOSC2, CCDC28A, DNAJB6, PRCP,
TMEM52B, SRPRB, FGF7, RPL38, ZNF718, TCHHL1, OR2J2, CCDC141, MRPL50, DDX42, ADO, RHOF, CDY2A, ACR, PTPRM, APOBEC1, PLCB1, BPHL, SLC35A3, PELI2, TMPRSS4, FLAD1, COQ8B, OOSP4A, OR9H1,
DCPH1, ITGA1, TRIML2, LEUTX, SFRP4, PELO, MARVELD2, RPL37, DGKH, GRPR, PGBD2, PRL, GPR137B, OR2A42, COQ10B, GZMK, CEP164, LDB2, PHB1, CDC42EP3, SMU1, GLRB, ERCC1, POLR3F, RPL4,
LYG2, ACAD10, WFDC10A, IQCB1, LUZP2, REPIN1, SPINK14, GUCY2D, DUSP12, CASP1, KRT23, UGT1A3, LYRM7, GPR87, NEBL, MTFP1, TUT7, ETFBKMT, CMKLR2, KRTAP2-3, PTPMT1, MACROD2, SYT1, SKA3, IL26,
SERPINB8, ERVV-1, KLHL10, ALDH1B1, COX7A2L, ROCK2, SMIM18, HSD17B2, SSR3, PAGE2, ARL2BP, HOOK3, PRAMEF12, ZMIZ2, OR10R2, CXCR2, OR9A2, RPGRIP1L, PREX2, SUPT20H, NPAT, PCDHGB5, PCDHGB4, NEK4, KRTAP21-3,
HTR2A, TM9SF4, KPNA2, ZKSCAN1, NOP56, USP30, KIAA0825, ARGFX, PSMA4, TMPRSS15, CHP2, XPR1, MEST, SS18L2, ZNF396, JAM3, GALNT3, NEUROD1, MRGPRX3, ACADM, KRTAP13-4, G6PC2, KRTAP4-9, BSPRY, MPP2,
LPGAT1, BMP4, TAS2R16, TRIM42, TRDN, AOX1, DIMT1, PRODH, ZNF554, NDUFA9, SDCBP, OR2W1, MYOM2, FCRL5, SNX1, SNX7, DLAT, TUBB6, GJA10, NME5, ATG10, FDX1, TMEM244, PRODH2, UGT1A4,
ZEB2, AIG1, SEZ6, OR8A1, SLC26A2, ST13, LY86, IPO11, LRGUK, AKAP3, TAS2R7, ANGPT2, GDA, NT5C3A, DNASE2B, STXBP3, KRTAP23-1, RABEPK, ZNF770, OR6K3, OR6K6, RARS2, TMEM41A, ORC3, POP5,
CNGA3, MRPS35, MFSD1, SERPINA7, SHROOM3, OR2T6, BMP10, UFL1, TRPC7, STATH, BORCS7, CIAO2A, PPP4R3C, CCDC196, TMEM272, CENPVL1, H3C13, ZNF892, LRIF1, MGP, PI3, LRRK2, CAPZA2, P2RY12, HMHB1,
OAZ3, SCFD1, BTNL2, CTNNA3, MANSC1, TFAP2D, SCGB2A2, FER, OR10G9, WNT5B, ABRACL, DNAH11, CLCN3, HYDIN, DPPA4, TRIM43, B3GALT5, FMN2, NNT, ATG12, EPC2, WDTC1, CASP4, KITLG, IMMT,
DEFB103B, PIGB, CPED1, RTCA, PCDHB13, PRRG2, ENY2, MYOT, KRTAP15-1, OR10X1, SF3B5, OR9G9, HOXC12, ARID1B, MACROH2A1, GET1, NUDT4B, ALKAL2, GUCA1ANB-GUCA1A, ZFHX4, FANCC, CHCHD2, SCO1, TAAR9, UNCX,
OR9I1, LPAR4, OR2AP1, CLPSL1, MFN1, GNG11, PCGF6, METTL2B, IFNAR1, MAPRE2, NKAPL, APOOL, ZNF124, SAMD9L, FOXC2, GRID2, UPK1B, OR1S1, TRIML1, IL18RAP, PLAC8L1, GRID2IP, MMAB, SLC38A3, SREK1,
OR4D6, HNRNPA3, CHST12, RRM1, ZC3H12D, ITGB5, SAMD9, PCDHA13, RMDN1, CNGB3, CAPZA1, OR2F1, RPS23, TRIM50, CLEC4G, MTIF2, ADAMDEC1, CNKSR2, RB1, KLHL7, SERPINB11, EFCAB9, SYNM, ZNF3, ALPK3,
TFAP2B, FEZF1, MIA3, SPATS2L, ZNF676, ACSM5, FAM47C, FZD9, LPAR6, PLOD1, ARMCX5, UBB, VCAM1, OR5AK2, APOL6, EIF3CL, GPRC5C, GNB2, KRTAP9-3, GPR171, DCAF15, NLRP5, MAP4K4, EFR3A, CYP4B1,
DZIP3, ST8SIA5, NCK2, BRPF3, UGCG, GAP43, PTCHD4, NRXN1, PLEKHM2, RNF6, MLNR, PKN1, TDRD3, PLSCR4, HAS2, ROBO2, UNC45A, TRIM74, GPR22, MFAP5, C1GALT1C1, ASB12, XCL2, NOL6, DDR1,
LARS2, SPICE1, THRAP3, MCM4, SGPP2, LIX1L, TGIF2LY, PCDHB7, TMTC3, CPNE3, PRMT1, MTDH, RAB9B, RBM11, ZNF18, ZACN, PSMA6, SRR, ZNF99, COL10A1, LRFN3, GAPVD1, TNFSF13B, AXDND1, UGT2A3,
UGT2A2, OR51B6, ARHGAP5, PRKCI, SETDB2, CABYR, SAA4, GPR82, SLC35A1, CLVS1, ATP6V1G2, SPATA21, LYPLAL1, SLC25A4, USP40, LMNTD1, OR9G4, OR2T5, FKBP6, NFIA, MACROH2A2, SMIM40, H2BC5, PLAAT4, TLCD3B,
NOPCHAP1, TRMT9B, TAFA4, POU2AF2, PRRT1B, CIMIP4, PGCKA1, NSRP1, PRKAR2A, PHACTR1, ERGIC2, PDE11A, ABI2, PPFIA4, MOB4, PGR, OSGEPL1, ZYG11B, FSHB, TTC14, SERPINA9, HTN1, KDM4D, ADNP2, PRAMEF14,
ARL4A, MT2A, COPS7A, ATP2C1, PLSCR2, LRRC41, POLDIP3, DUSP21, TIGIT, MRPL44, KPNA7, DEFB116, GPAM, BAG2, FZD6, FGF13, OR56B1, RHAG, PTBP2, PARP15, NOL11, KRTAP9-8, KRTAP9-4, GALNT6, SLC25A27,
CCDC82, OR56A5, STK35, UTP6, TSHZ1, QRSL1, ATOH1, C1D, STX8, CWC15, RTN4IP1, TRAF3IP2, TGFBR2, OR1L6, DTX3L, MATR3, MED7, OR10A6, IQCC, CRISP1, PKD1L3, SLC46A1, USP25, ARHGEF7, GRHL2,
GUK1, VPS45, IFIT2, FAM43B, ZIC1, CDK7, LECT2, GTF2E2, UBTFL1, CFAP52, DYNAP, RNF185, TAF15, CYP39A1, TSPAN1, RAB36, SRPK2, SLC2A5, AKNA, STX11, CNNM1, FKBP7, FAM13B, SELE, SQOR,
RFLNB, FYB1, TLCD4, ATP23, PRAMEF13, CFAP299, IFNAR2-IL10RB, SPICP3, NGLY1, ENOX2, PKHD1L1, IFI44, LHFPL3, SERPINB13, RGSL1, PLRG1, HBE1, TBK1, ANXA3, SLC10A5, HEXIM2, KCNJ5, CPNE6, LTBP4, TNFRSF19,
OR51B5, WBP11, ZMYM6, HBG2, H1-7, OR14L1, TMEM165, SMPD2, OR4A47, ASXL3, HLA-B, SLC38A9, CHIC1, FANCL, PPIG, BROX, C8B, BMPER, RMDN2, DENND1C, ALMS1, MUC15, CDKN3, XRRA1, GABRR2,
PCMT1, FATE1, EHF, ZNF2, GLYATL3, NANS, GULP1, CLEC7A, PRKG1, PMEPA1, PLGLB2, PPFIBP1, FSTL5, NFAT5, MED23, UQCRH, GABRG2, TTC36, OR10G7, PPP1R12B, IL33, SERPINC1, POLM, POLR1B, DHRS9,
NMUR2, CLCN5, MPG, FAM216B, DDX27, GNAS, GIMD1, TPX2, ICOS, SEC24C, ELK4, COX15, FGFR4, BRINP2, OR13D1, TMEM63B, CYLD, CCZ1B, TBR1, CACNA1D, AMTN, SCARB1, PCDHGB3, TTC39C, DHDH,
OR51A7, IL22RA2, CUTC, ATP11C, LCE1F, ENPP3, TMPRSS11D, MBNL1, MS4A6E, NEO1, TAS2R39, CLTC, LIPK, PCDHA5, PTP4A1, S100G, KRTAP6-2, TMEM178A, HIVEP2, NPIPB6, ZNF705A, OR51M1, MCM3AP, ABCC10, RBL1,
SPCS2, CLDN14, AK5, GPX8, SULT1B1, MIX23, PRXL2A, SGF29, MINDY2, GALNT17, CFAP73, SSU72L5, OR5D3, GOLGA8Q, CASQ1, NAT9, CHMP6, FUT2, GFRAL, GFM2, CDCA7, NSA2, APBB1IP, ITM2B, ZBTB8A,
SAP30BP, TSPAN33, CELA2B, IPO5, SLITRK5, SULT1C3, AGPAT5, OR2AE1, NEUROD6, DHRS2, TCEAL2, ZNF879, CPLX4, ADH6, ERC2, OR5V1, RFTN2, ZNF235, OR5F1, UQCRHL, KCNJ2, CRISP2, MS4A4E, PDE6H, EDA,
RALGPS2, ARID2, ING4, FBXW10, RECQL5, PCDHGC4, PYROXD1, TRIM49C, ZSCAN30, RPS8, SELENOK, H3-3A, GARIN4, SPATA31F1, DORIP1, CHMP7, CCDC175, SERPINB3, SPATA19, NYX, CFAP126, RAB27B, LRAT, AEN, CSDC2,
HOXA6, GPR65, PLAC1, INPP1, GLB1L3, ARL9, TAAR6, CHRNA9, CRISPLD1, SSB, DNPEP, CCDC179, LMOD3, PCDHGA4, KCTD20, AAR2, ZNF621, POU1F1, PRAMEF10, NOX4, STAMBPL1, DYNC2LI1, ABT1, KLRB1, TNXB,
CORO7-PAM16, MGME1, SMAD1, PNN, CNPY4, DNAJB13, KRTAP5-10, SEMG1, HVCN1, RPA4, PCDHGB2, DTWD2, PLA2G4A, TMEM150B, ZKSCAN3, TAF6, OR4D10, OR4D11, ECM2, ANKRD36, ALOX15B, EXOSC3, GLTPD2, CHRM5, AKR1A1,
DAZAP2, RCC1, C4BPB, GSTO1, LARP1B, OR5AC2, DNAJB1, ANXA1, LANCL1, OR4M1, HOXD11, AMPD2, CD37, ZNF483, ZNF484, IDNK, OSBPL10, KRTAP4-8, ZNF160, HACD3, NDUFB5, ANKRD49, SLC10A7, CYP4A22, SPAG1,
P4HTM, ADCYAP1, ZC4H2, RAD52, STK31, IFT80, MYO16, RASSF3, SLC43A3, OR51T1, MUC20, NPIPA5, SPDYE11, OR52B4, MROH2B, KNSTRN, LY6G6F, KRTAP4-11, SLC26A11, FAM221A, ARHGEF10, SEPSECS, UFC1, MRPL54, KRT28,
NCF2, OR2B6, SCOC, DIS3L, TSG101, THAP5, PPP1R9A, DEFB103A, TMEM144, PIGL, GMEB2, IFT22, SNX21, PYDC2, LCA5, VIM, ESM1, PIK3CG, KRTAP22-1, DTX4, DTX2, NUP205, ZFP2, RGS21, PNPLA8,
NPIPB7, SLC22A8, HADH, MRPS33, F8, VSIG1, MYL10, COMMD4, SPRR2A, DPP6, TNNC2, CXCL10, PLEKHA2, RIPK4, CRYBG1, SNU13, CYRIA, REXO5, TCIM, PLAAT1, GARIN1A, IHO1, H2AC7, OR52P1, SPDYE12,
NPIPB12, NICOL1, TMT1A, MBD3L2B, SSU72L2, SPMAP1, CT47C1, KRABD5, SRBD1, GSDMC, GCNT3, RAB33B, ZNF304, OR2T35, ZNF410, TMEM252, KRTAP3-1, IFT43, ANKDD1B, PDHA2, RFPL4B, LSM8, CKMT1A, CKMT1B, RPAIN,
GNE, AGAP3, ARL13A, MAPKAPK2, FBXO40, KIAA1210, MRPL19, DDX25, CCL15, OR52K1, TRIM58, SNURF, CPA2, SPO11, KLF5, NOX5, KIF7, CLRN1, VNN1, KLHL5, GPR15, PLXNC1, SLC14A2, RBMXL3, KRTAP19-5,
OLR1, PHC1, IL13RA2, DYTN, GBA3, BOLL, ACLY, TRIM23, DNAJC24, DNAJC21, ARHGEF9, PARL, ADGRF4, GLRX, CYP4Z1, NCAPG, ANKRD1, ST18, SMG8, SH3YL1, OR14A2, LOXL1, OR10T2, MYRIP, KAT2B,
OR4E1, TMEM222, SNAI2, KCNU1, GORASP2, LGALS3, MID1IP1, TTC8, MMP26, LBX1, SEC24A, STX7, PFDN2, OR4C15, INIP, OR1L1, ATF6, ALDH16A1, OR12D2, GIMAP4, UCN3, CACNA1C, DCDC1, DUSP11, IL5RA,
IPCEF1, PCDHB8, NDST4, SLMAP, MAGEA8, ACTG2, MAGEB10, LCE1C, NOTO, MBNL2, FSIP2, P2RY1, NSMCE1, MALSU1, MOSPD3, OR5H1, RAB43, POMC, PTPRU, IFIT5, ACMSD, DSG1, LRP12, TIPE3, CNOT2,
CCDC126, PPM1E, GTF2E1, COX8C, GPSM2, MYC, FRMD4A, TMPRSS2, RGMB, JADE3, OTUD3, TNNC1, YIPF4, RALGAPB, MEAK7, H2AC25, MINDY4B, SERTM2, NHERF4, ARHGAP11A-SCG5, OR52N5, WDR17, CLEC4A, CHCHD5, STIM1,
AARD, WDR3, KRTAP19-3, SLC19A1, ADAMTS19, METTL21C, DCLRE1B, TCAF1, CRLS1, BTK, ENPEP, SEMA6D, PDE6C, BCL2L2-PABPN1, CD2, PLEKHG7, RPL36A, TMEM179, ZNF445, RANGRF, ACYP1, COMMD5, GCNA, LOC101928965, SLC60A2,
CT45A8, FCER1G, ITCH, FAM151A, MCCC1, OR8J2, COX5A, TRMT112, CRCP, TP63, RHBDD2, HLA-DQA2, SIRPD, TAS2R20, OR5W2, RPS21, TRIM59, NREP, CLASRP, CDH15, AKNAD1, TPSB2, OTUB1, POLR3G, HOXD4,
RBCK1, TMEM207, TBC1D19, NAALADL2, LYG1, DDB2, CT55, ERICH5, CNTF, PCTP, ALDH1L1, WDR70, AGO3, PHYHD1, LDLRAD4, KCNJ15, LACTB, OR2H1, GRIK5, ATP6V1C1, TAS2R40, NMRK2, DNAH9, MEIOB, PPP6R3,
TRIM64C, SPINT2, AMPD1, AREG, PRDX5, GRM3, SNRNP70, ALDH8A1, FAM9B, RAD50, MPP7, SUMF2, ASS1, CYP27B1, ATG4D, CFLAR, NT5E, TIMMDC1, KIF24, COPG1, CBY1, PPT2, NAA15, CLCC1, PRKAB2,
FAM3C, NME2, KRCC1, UNC13B, CAPNS1, TMEM248, PCDHB9, LIPH, NIPSNAP3B, ZBTB5, ARID3B, IFNA8, IFT140, HABP2, EIF2AK1, PPP1R15A, ATP13A3, PEX5, PTPRA, PPP1R42, RERG, PPIL2, ZNF575, ZNF578, CENPC,
PPP2R1A, WDPCP, OSCP1, CCDC125, SPDYE17, GKN2, ADPRH, ZNF460, ZNF680, SOAT2, UGT2A1, KGD4, PDCD6IP, OR4A5, SPATA31C1, TUBGCP5, SUDS3, HEXD, CRAMP1, H2AL3, CAVIN4, ZNF723, MEIOC, OTULIN-DT, OR5BS1

Link: https://ncbi.nlm.nih.gov/gene/4488
